ZNF316 (zinc finger protein 316)
Homo sapiens, ChEA3 tissue library, osteoblast

Content: genes co-expressed with the factor in samples of this tissue

Co-expressed genes (300):
ANKRD13D, WASH6P, MRNIP, CDK10, DMWD, MAMDC4, SNRNP70, SH2B1, D2HGDH, CLASRP, GIGYF1, HAGHL, AKAP17A, TRPV1, TMEM259, AP000347.2, FAM193B, TAF1C, HDAC10, MICALL2, MIB2, TUBGCP6, LOC440461, CYBC1, ARHGAP27,
RHBDF1, MAPK8IP3, SHROOM1, YJU2B, TEPSIN, RP11-958N24.1, WASH2P, ZFTRAF1, AGAP3, ZGLP1, TNK2, DNASE1, EME2, SPPL2B, STAG3L3, GGA1, LIME1, CHKB, PLIN4, NSUN5P1, ABCC3, SAFB2, FAM229A, CTD-2021A8.2, ZNF276,
FADS3, CROCC, PRELID3A, ATG16L2, MST1, CAPN10, CLCN7, ENGASE, RP4-583P15.15, SLC25A34, ABCD4, SGSM3, RP11-574K11.31, AP000347.4, TRIM56, CALCOCO1, PAQR6, AKAP8L, MST1P2, UNC13D, PCED1A, CDK5RAP3, VARS2, PLXNB2, YJEFN3,
TJAP1, IDUA, TYK2, SYNGAP1, AP1G2, LCAT, NEURL4, CBARP, OGFOD2, CCDC78, DNASE1L2, DUS1L, KMT2B, ECHDC2, INPPL1, SMPD3, IKBKB, KLHL17, HEMK1, GNPTG, SCARF1, PKD1P1, RP11-288E14.2, TEN1-CDK3, CTC-260F20.3,
NLRC5, PILRB, LZTS2, MAN2C1, SLC26A11, DNHD1, CCDC9B, ACIN1, CPT1B, RECQL5, ING5, KIFC2, AC234582.1, REC8, TECPR1, PGS1, GTF2IP20, ABHD17A, ZSWIM8, NISCH, NADSYN1, TBC1D3L, ZNF76, ZNF692, ANAPC2,
PLEKHH3, RP11-371A22.1, SH3GLB2, LRRC14, PLK3, TRIM8, OBSL1, SLC26A10P, PLA2G6, TP53I13, NEIL1, PLA2G4B, HERC2P3, NSUN5P2, FAM86B3P, LPAR2, MAU2, GATD1, ZNF444, PBX2, TMEM63A, FLYWCH1, ACAD10, CCDC57, LENG8,
VPS9D1, PHF1, CLDN15, CHKB-CPT1B, NAT9, MRI1, SHFL, RFNG, TMEM94, FBXL8, KMT5C, ZDHHC8, EXD3, PKD1P6, GLI4, DYNLT4, CLK2, CCDC154, INPP5E, LEMD2, SCRIB, CORO6, NBPF9, RP11-5A19.5, RP1-241P17.4,
ARHGEF25, TRMT2A, STRA6, FCSK, SRSF5, PRR5, MTA1, CEL, LZTR1, STK36, SPTBN5, KHNYN, U2AF1L4, DTX3, RP11-747H12.4, FBF1, UBAP1L, SLC12A4, CAPN3, PIGQ, BBS5, NBR2, PIDD1, WASH5P, PRICKLE4,
BHMT2, QTRT1, TNFRSF14, GBA1LP, MTMR9LP, LPIN3, DGKQ, TMEM198B, JMJD7-PLA2G4B, MAP3K12, STAT2, RSRP1, TMUB2, SLC26A6, CRTC1, SIN3B, HDAC7, FBRSL1, RGL3, SIRT7, HOOK2, MZF1, SLC75A1, RCN1P2, HLA-H,
WASH7P, MXRA8, WASH3P, NR2F6, TMEM129, APOL1, BTBD19, BICRA, RHOT2, GBA2, SBNO2, L3MBTL1, DMPK, DPH7, FCHSD1, ATG4B, FBXO44, FLCN, ZNF767P, STX4, SPG7, WDR97, RNF44, APBA3, ANKS3,
ABLIM2, STK11, BRICD5, GRIPAP1, UBA7, ARRDC1, BAZ2A, ACAP3, AGER, BBC3, KAT2A, JUND, SLC12A9, SLC16A5, E4F1, ANKRD9, DHX34, TCIRG1, TYMP, THTPA, TMEM140, SAP25, NPIPA1, ZNRF2P1, RPL32P3,
TOP3B, FHIP2B, TSC2, PPP1R16A, LMNTD2, SYNE4, MROH6, ASIC3, ELMOD3, STK11IP, ARMH1, TTC7A, LDB1, MMP11, CUL9, GGA3, TUBG2, CBLN3, GDPD3, LUC7L, CSF1, ALG1L3P, AP5Z1, AGAP4, PLEKHM1P1
